# TESK1 (testis associated actin remodelling kinase 1)

Organism: Homo sapiens
Source: KEA3, PhosD.All library
Content: substrates predicted by PhosD

Predicted substrates (18):
- TESK1 (testis associated actin remodelling kinase 1)
- SRC (SRC proto-oncogene, non-receptor tyrosine kinase)
- CFL2 (cofilin 2)
- ERBB4 (erb-b2 receptor tyrosine kinase 4)
- HUNK (hormonally up-regulated Neu-associated kinase)
- LIMK2 (LIM domain kinase 2)
- RPS6KA1 (ribosomal protein S6 kinase A1)
- CDK2 (cyclin dependent kinase 2)
- CFL1 (cofilin 1)
- PRKACA (protein kinase cAMP-activated catalytic subunit alpha)
- LIMK1 (LIM domain kinase 1)
- GRK5 (G protein-coupled receptor kinase 5)
- EGFR (epidermal growth factor receptor)
- MAPK6 (mitogen-activated protein kinase 6)
- NRK (Nik related kinase)
- ARAF (A-Raf proto-oncogene, serine/threonine kinase)
- PRKCZ (protein kinase C zeta)
- ROCK1 (Rho associated coiled-coil containing protein kinase 1)
